Gene list: Gastro-Esophageal Reflux Disease With Esophagitis
Species: Homo sapiens
Database: Harmonizome dataset DisGeNET Gene-Disease Associations
Link: https://www.disgenet.org/browser/0/1/0/C0677659
Set type: disease
Association: gene-disease associations curated from genetic association studies
Measurement: genetic association by data aggregation from genome-wide association and other genetic association studies

Genes (69):
- AHSA1 (activator of HSP90 ATPase activity 1)
- AIMP2 (aminoacyl tRNA synthetase complex interacting multifunctional protein 2)
- APC (APC regulator of Wnt signaling pathway)
- APOE (apolipoprotein E)
- ATP12A (ATPase H+/K+ transporting non-gastric alpha2 subunit)
- ATP4A (ATPase H+/K+ transporting subunit alpha)
- CDH1 (cadherin 1)
- CDX2 (caudal type homeobox 2)
- CLOCK (clock circadian regulator)
- CRK (CRK proto-oncogene, adaptor protein)
- CRY1 (cryptochrome circadian regulator 1)
- CTNNB1 (catenin beta 1)
- CXCL8 (C-X-C motif chemokine ligand 8)
- CXCR1 (C-X-C motif chemokine receptor 1)
- CYLD (CYLD lysine 63 deubiquitinase)
- CYP2C19 (cytochrome P450 family 2 subfamily C member 19)
- DAPK1 (death associated protein kinase 1)
- DKK1 (dickkopf Wnt signaling pathway inhibitor 1)
- ECI1 (enoyl-CoA delta isomerase 1)
- EDN1 (endothelin 1)
- EPAS1 (endothelial PAS domain protein 1)
- ESR1 (estrogen receptor 1)
- GAST (gastrin)
- GHR (growth hormone receptor)
- GRAP2 (GRB2 related adaptor protein 2)
- GSTM1 (glutathione S-transferase mu 1)
- GSTM2 (glutathione S-transferase mu 2)
- GSTP1 (glutathione S-transferase pi 1)
- GSTT1 (glutathione S-transferase theta 1)
- HMOX1 (heme oxygenase 1)
- HPGDS (hematopoietic prostaglandin D synthase)
- HRH2 (histamine receptor H2)
- IGF1 (insulin like growth factor 1)
- IGF2 (insulin like growth factor 2)
- IGFBP3 (insulin like growth factor binding protein 3)
- IL10 (interleukin 10)
- IL12B (interleukin 12B)
- IL19 (interleukin 19)
- IL1B (interleukin 1 beta)
- IL1RN (interleukin 1 receptor antagonist)
- IL2 (interleukin 2)
- IL23A (interleukin 23 subunit alpha)
- IL33 (interleukin 33)
- IL6 (interleukin 6)
- KCNH2 (potassium voltage-gated channel subfamily H member 2)
- LEP (leptin)
- LTA (lymphotoxin alpha)
- MAPK1 (mitogen-activated protein kinase 1)
- MAPK14 (mitogen-activated protein kinase 14)
- MLN (motilin)
- MMP3 (matrix metallopeptidase 3)
- MT-CO2 (mitochondrially encoded cytochrome c oxidase II)
- MTHFR (methylenetetrahydrofolate reductase)
- MYO9B (myosin IXB)
- OCLN (occludin)
- PIK3CA (phosphatidylinositol-4,5-bisphosphate 3-kinase catalytic subunit alpha)
- PIK3CB (phosphatidylinositol-4,5-bisphosphate 3-kinase catalytic subunit beta)
- PIK3CD (phosphatidylinositol-4,5-bisphosphate 3-kinase catalytic subunit delta)
- PIK3CG (phosphatidylinositol-4,5-bisphosphate 3-kinase catalytic subunit gamma)
- POLDIP2 (DNA polymerase delta interacting protein 2)
- PTGS2 (prostaglandin-endoperoxide synthase 2)
- RNF19A (ring finger protein 19A, RBR E3 ubiquitin protein ligase)
- SOD1 (superoxide dismutase 1)
- TLR2 (toll like receptor 2)
- TNF (tumor necrosis factor)
- VDR (vitamin D receptor)
- VIP (vasoactive intestinal peptide)
- XRCC1 (X-ray repair cross complementing 1)
- ZEB1 (zinc finger E-box binding homeobox 1)
